Gene list: negative regulation of developmental process (GO:0051093)
Species: Danio rerio
Database: FishEnrichr library GO Biological Process 2018
Set type: genes annotated to a Gene Ontology biological process

Genes (25):
- aida (axin interactor, dorsalization associated)
- ccdc136b (coiled-coil domain containing 136b)
- cisha (cytokine inducible SH2 containing protein a)
- gpr65 (G protein-coupled receptor 65)
- hhip (hedgehog interacting protein)
- hif1an (hypoxia inducible factor 1 subunit alpha inhibitor)
- igfbp2a (insulin like growth factor binding protein 2a)
- igfbp2b (insulin like growth factor binding protein 2b)
- jupa (junction plakoglobin a)
- loxl2a (lysyl oxidase like 2a)
- loxl2b (lysyl oxidase like 2b)
- marchf5l (membrane-associated ring finger (C3HC4) 5, like)
- oma1 (OMA1 zinc metallopeptidase)
- ptch1 (patched 1)
- ptch2 (patched 2)
- rspo3 (R-spondin 3)
- skia (SKI proto-oncogene a)
- skib (SKI proto-oncogene b)
- skila (SKI-like proto-oncogene a)
- skilb (SKI-like proto-oncogene b)
- skor1a (SKI family transcriptional corepressor 1a)
- skor1b (SKI family transcriptional corepressor 1b)
- skor2 (SKI family transcriptional corepressor 2)
- tcf7l1a (transcription factor 7 like 1a)
- tpbg1b (trophoblast glycoprotein 1b)
